Set: NCI-H460
Species: Homo sapiens
Database: Harmonizome dataset Klijn et al., Nat. Biotechnol., 2015 Cell Line Gene Mutation Profiles
Set type: cell line
Association: gene-cell line associations by mutation of gene in cell line
Measurement: single nucleotide polymorphism by microarray

Genes (176):
AASDH, ABLIM2, ACAT2, ADAMTS1, AKR1C3, AKR1C4, ALMS1, ALOXE3, ANGEL1, ARFGEF2, ARHGEF12, ARIH1, ATAD3B, BLTP3B, BRWD1, CALD1, CARMIL3, CASZ1, CCDC68, CCN5, CCP110, CCZ1B, CD164, CD53, CD83,
CEP170B, CLIP3, COMP, COQ10A, CTSA, CUL3, CYB5R4, DIP2C, DNAH17, DNAJB12, DNAJC13, DOC2A, DOP1A, DUS2, EGR3, EIF3A, EXOC2, EXOC3, FLYWCH1, FRAT2, FSTL4, FYN, GALNT13, GAS2L3, GLB1L,
GNAL, GNPTAB, GOLGA5, GOLGB1, GPCPD1, HECTD4, HECW1, HEG1, HID1, IGFBP1, IRF4, ITPKC, JAG1, KAT8, KEAP1, KIAA0825, KIF14, KIF15, KIF4B, KIF7, KLHL36, KRAS, LAMA5, LAMTOR5, LAT2,
LIFR, LNPEP, LRBA, LRIG1, LRRC24, LYST, MACO1, MAN2C1, MAP2K1, METTL5, MGA, MMS22L, MON2, MROH1, MRPL3, MTARC2, MYL9, MYO5C, NAA80, NBN, NCOA6, NDUFB4, NELFCD, NHERF2, NIN,
NIPBL, NOP2, NOTCH3, NTSR1, NUP210, OBSCN, PAPOLB, PARN, PIGN, PIGW, PIK3CA, PLEC, PLEK2, PPP1R16B, PRRC2C, PTK2, PYHIN1, RAD21, REV3L, ROCK2, RPTOR, SATB1, SCAF4, SDK1, SETD5,
SGMS2, SH2B2, SH3PXD2B, SHANK2, SLC35B2, SLC35E2A, SPRY4, SRRM2, STAT2, STK11, SUGP2, SYDE2, TAF1L, TARBP1, TCF7, TEPSIN, TET3, THRA, TMEM178B, TMEM33, TMX3, TNFAIP2, TNFAIP3, TNRC18, TRIM13,
TRIM22, TRIM62, TRPA1, TRPM7, UBE2Q1, URB1, UTRN, VPS35L, WDR44, WNK2, WNT5B, ZBTB26, ZFHX3, ZFP64, ZNF341, ZNF438, ZNF467, ZNF628, ZNF638, ZNF652, ZNF773, ZNF774, ZNF784, ZNF850, ZRANB3,
ZSCAN25
